Transcription factor: ZNF16 (zinc finger protein 16)
Species: Homo sapiens
Database: TransmiR v3, ChIP-seq

Level 1: binding at a predicted promoter (5):
- hsa-mir-1909
- hsa-mir-12136
- hsa-mir-4672
- hsa-mir-4322
- hsa-mir-8089
